GO term: lipid droplet formation
Species: Gallus gallus
Database: Gene Ontology annotations
Description: A process that results in the assembly, arrangement of constituent parts of a lipid droplet.
Identifier: GO:0140042
Synonyms: adiposome formation; lipid body formation; lipid particle formation
Parent terms: is a lipid droplet organization; is a membraneless organelle assembly; part of lipid storage
Aspect: biological process
Evidence codes: IBA biological aspect of ancestor; IEA electronic annotation

Genes annotated directly: involved in, IEA (5):
- PISD (phosphatidylserine decarboxylase)
- DAB2IP (DAB2 interacting protein)
- MOSPD2 (motile sperm domain containing 2)
- AUP1 (AUP1 lipid droplet regulating VLDL assembly factor)
- SQLE (squalene epoxidase)

Genes annotated directly: involved in, IBA; IEA (4):
CDS1 CDS2 LOC107057318 ZFYVE1
